Relations of Homo sapiens ELAVL1 in curated interaction databases, through Pathway Commons (part 1 of 3)

ELAVL1 interacts with A1BG (BIND) [PMID 10964780]; AAGAB (BioGRID) [PMID 19322201]; AAR2 (BioGRID) [PMID 28515276]; ABCB10 (BioGRID) [PMID 19322201]; ABCD1 (BioGRID) [PMID 22939629]; ABCG1 (BioGRID) [PMID 19322201]; ABHD10 (BioGRID) [PMID 19322201]; ABRAXAS2 (BioGRID) [PMID 19322201]; ACACB (BioGRID) [PMID 19322201]; ACBD3 (BioGRID) [PMID 19322201]; ACE2 (BioGRID) [PMID 36057605]; ACER3 (BioGRID) [PMID 19322201]; ACIN1 (BioGRID) [PMID 19322201]; ACLY (BioGRID) [PMID 35831314]; ACSL4 (BioGRID) [PMID 19322201]; ACTB (BioGRID) [PMID 19322201]; ACTN4 (BioGRID) [PMID 19322201]; ACTR2 (BioGRID) [PMID 19322201]; ACVR1B (BioGRID) [PMID 19322201]; ADAM23 (BioGRID) [PMID 19322201]; ADAMTS4 (BioGRID) [PMID 19322201]; ADAMTSL5 (BioGRID) [PMID 19322201]; ADAR (BioGRID) [PMID 19322201, 29395067]; ADARB1 (BioGRID) [PMID 32433965]; ADAT1 (BioGRID) [PMID 19322201].
ELAVL1 interacts with ADGRL1 (BioGRID) [PMID 19322201]; ADIPOR1 (BioGRID) [PMID 19322201]; ADNP2 (BioGRID) [PMID 19322201]; ADRA1D (BioGRID) [PMID 19322201]; AEBP2 (BioGRID) [PMID 19322201]; AFMID (BioGRID) [PMID 19322201]; AGMAT (BioGRID) [PMID 19322201]; AGO1 (IntAct/BioGRID) [PMID 17932509]; AGO2 (IntAct/BioGRID) [PMID 17932509, 19322201, 23901138, 31103853]; AGPAT1 (BioGRID) [PMID 19322201]; AGPAT5 (BioGRID) [PMID 19322201]; AGR2 (BioGRID) [PMID 30575818]; AHCY (IntAct) [PMID 28877994]; AHCYL1 (BioGRID) [PMID 19322201]; AHI1 (BioGRID) [PMID 19322201]; AIF1L (BioGRID) [PMID 19322201]; AIMP2 (BioGRID) [PMID 35546148]; AK3 (BioGRID) [PMID 19322201]; AK4 (BioGRID) [PMID 19322201]; AKAP8 (BioGRID) [PMID 19322201]; AKIP1 (BioGRID) [PMID 19322201]; AKIRIN1 (BioGRID) [PMID 19322201]; AKIRIN2 (BioGRID) [PMID 19322201]; ALDH1A3 (BioGRID) [PMID 19322201]; ALDH1B1 (BioGRID) [PMID 35831314].
ELAVL1 interacts with ALDH9A1 (BioGRID) [PMID 35831314]; ALKBH5 (BioGRID) [PMID 19322201]; ALPI (BioGRID) [PMID 19322201]; ALYREF (BioGRID) [PMID 19322201, 29395067]; AMD1 (BioGRID) [PMID 19322201]; AMER1 (BioGRID) [PMID 19322201]; AMFR (BioGRID) [PMID 19322201]; AMMECR1 (BioGRID) [PMID 19322201]; AMMECR1L (BioGRID) [PMID 19322201]; ANAPC16 (BioGRID) [PMID 19322201]; ANGEL2 (BioGRID) [PMID 19322201]; ANKRD10 (BioGRID) [PMID 19322201]; ANKRD13A (BioGRID) [PMID 19322201]; ANKRD40 (BioGRID) [PMID 19322201]; ANKRD46 (BioGRID) [PMID 19322201]; ANKRD55 (BioGRID) [PMID 31620119]; ANO6 (BioGRID) [PMID 19322201]; ANP32A (BioGRID/HPRD) [PMID 11565755, 11729309]; ANP32B (BioGRID/HPRD) [PMID 11565755, 11729309, 19322201]; ANTXR1 (BioGRID) [PMID 19322201]; ANXA2R (BioGRID) [PMID 19322201]; ANXA7 (BioGRID) [PMID 19322201]; AP1AR (BioGRID) [PMID 19322201]; AP1S2 (BioGRID) [PMID 19322201]; AP3S1 (BioGRID) [PMID 19322201].
ELAVL1 interacts with AP4E1 (BioGRID) [PMID 19322201]; APAF1 (BioGRID) [PMID 19322201]; APH1A (BioGRID) [PMID 19322201]; API5 (BioGRID) [PMID 19322201]; APIP (BioGRID) [PMID 19322201]; APLP2 (BioGRID) [PMID 19322201]; APOBEC3C (BioGRID) [PMID 19322201]; APOE (BioGRID) [PMID 21163940]; APPL1 (BioGRID) [PMID 19322201]; AQP3 (BioGRID) [PMID 19322201]; AR (BioGRID) [PMID 35785414]; ARAF (BioGRID) [PMID 29777862]; ARB2A (BioGRID) [PMID 19322201]; ARF3 (BioGRID) [PMID 19322201]; ARF4 (BioGRID) [PMID 19322201]; ARF5 (BioGRID) [PMID 19322201]; ARGLU1 (BioGRID) [PMID 19322201]; ARHGAP19 (BioGRID) [PMID 19322201]; ARHGEF11 (BioGRID) [PMID 19322201]; ARHGEF2 (BioGRID) [PMID 19322201]; ARHGEF35 (BioGRID) [PMID 19322201]; ARID1A (BioGRID) [PMID 19322201]; ARID3A (BioGRID) [PMID 19322201]; ARID5B (BioGRID) [PMID 19322201]; ARK2N (BioGRID) [PMID 19322201].
ELAVL1 interacts with ARL2BP (BioGRID) [PMID 19322201]; ARL5A (BioGRID) [PMID 19322201]; ARL6IP1 (BioGRID) [PMID 19322201]; ARL8B (BioGRID) [PMID 19322201]; ARMC1 (BioGRID) [PMID 19322201]; ARNT (BioGRID) [PMID 19322201]; ARPC1A (BioGRID) [PMID 19322201]; ARPC1B (BioGRID) [PMID 36380368]; ARPC4 (BioGRID) [PMID 19322201]; ARPC5 (BioGRID) [PMID 19322201]; ARPP19 (BioGRID) [PMID 19322201]; ARSB (BioGRID) [PMID 19322201]; ASAP1 (BioGRID) [PMID 19322201]; ASAP2 (BioGRID) [PMID 19322201]; ASB3 (BioGRID) [PMID 19322201]; ASB6 (BioGRID) [PMID 19322201]; ASCC1 (BioGRID) [PMID 19322201]; ASXL2 (BioGRID) [PMID 19322201]; ATAD1 (BioGRID) [PMID 19322201]; ATF1 (BioGRID) [PMID 29395067, 29884807, 35271311]; ATG14 (BioGRID) [PMID 19322201]; ATG16L1 (BioGRID) [PMID 19322201, 29634390, 30317574]; ATG5 (BioGRID) [PMID 19322201]; ATG7 (BioGRID) [PMID 30317574]; ATM (BioGRID) [PMID 19322201].
ELAVL1 interacts with ATP1B1 (BioGRID) [PMID 19322201]; ATP2A2 (BioGRID) [PMID 19322201]; ATP2C1 (BioGRID) [PMID 19322201]; ATP5F1A (BioGRID) [PMID 35831314]; ATP6V0A2 (BioGRID) [PMID 19322201]; ATP6V1A (BioGRID) [PMID 19322201]; ATP7B (BioGRID) [PMID 19322201]; ATXN1 (IntAct/BioGRID) [PMID 25959826, 32814053]; AUNIP (BioGRID) [PMID 19322201]; AURKA (BioGRID) [PMID 32989298]; AURKB (BioGRID) [PMID 31586073]; AVP (BioGRID) [PMID 19322201]; AXL (BioGRID) [PMID 19322201]; AZIN1 (BioGRID) [PMID 19322201]; B3GLCT (BioGRID) [PMID 19322201]; B4GALT1 (BioGRID) [PMID 19322201]; B4GALT5 (BioGRID) [PMID 19322201]; BAG1 (BioGRID) [PMID 34428256]; BAG4 (BioGRID) [PMID 19322201]; BAP1 (BioGRID) [PMID 35446349]; BARD1 (BioGRID) [PMID 19322201]; BASP1 (BioGRID) [PMID 19322201]; BAZ1A (BioGRID) [PMID 19322201]; BAZ2B (BioGRID) [PMID 19322201]; BBX (BioGRID) [PMID 19322201].
ELAVL1 interacts with BCAP29 (BioGRID) [PMID 19322201]; BCDIN3D (BioGRID) [PMID 19322201]; BCL10 (BioGRID) [PMID 19322201]; BCL2L2 (BioGRID) [PMID 19322201]; BCL2L2-PABPN1 (BioGRID) [PMID 19322201]; BCL9 (BioGRID) [PMID 19322201]; BDNF (BioGRID) [PMID 19322201]; BECN1 (BioGRID) [PMID 30081711]; BHLHE40 (BioGRID) [PMID 19322201]; BICRAL (BioGRID) [PMID 19322201]; BIN1 (BioGRID) [PMID 19322201]; BIRC3 (BioGRID) [PMID 30948266]; BIRC5 (BioGRID) [PMID 19322201]; BIVM (BioGRID) [PMID 19322201]; BLCAP (BioGRID) [PMID 19322201]; BLOC1S6 (BioGRID) [PMID 19322201]; BMI1 (IntAct/BioGRID) [PMID 19322201, 24457600, 34316702]; BRD2 (BioGRID) [PMID 19322201]; BRD3 (BioGRID) [PMID 19322201]; BRD4 (BioGRID) [PMID 19322201, 31239290, 35987950]; BRIP1 (IntAct/BioGRID) [PMID 34591612]; BRPF3 (BioGRID) [PMID 19322201]; BTAF1 (BioGRID) [PMID 19322201]; BTBD3 (BioGRID) [PMID 19322201]; BTF3 (BioGRID) [PMID 33644029].
ELAVL1 interacts with BTF3L4 (BioGRID) [PMID 19322201]; BTRC (BioGRID) [PMID 23115237, 33219221, 36199071]; BUB3 (BioGRID) [PMID 19322201]; BZW2 (BioGRID) [PMID 19322201]; C12orf75 (BioGRID) [PMID 19322201, 29931370]; C16orf87 (BioGRID) [PMID 19322201]; C18orf54 (BioGRID) [PMID 19322201]; C1QL1 (BioGRID) [PMID 19322201]; C1orf174 (BioGRID) [PMID 19322201]; C1orf198 (BioGRID) [PMID 19322201]; C2CD2 (BioGRID) [PMID 19322201]; C2CD5 (BioGRID) [PMID 19322201]; C2orf68 (BioGRID) [PMID 19322201]; C3orf33 (BioGRID) [PMID 19322201]; C3orf52 (BioGRID) [PMID 19322201]; C4orf46 (BioGRID) [PMID 19322201]; C5orf15 (BioGRID) [PMID 19322201]; C5orf22 (BioGRID) [PMID 19322201]; C6orf62 (BioGRID) [PMID 19322201]; C9orf72 (BioGRID) [PMID 19322201]; CA5B (BioGRID) [PMID 19322201]; CAAP1 (BioGRID) [PMID 19322201]; CALM1 (IntAct/BioGRID) [PMID 19322201, 20370918]; CALM2 (IntAct/BioGRID) [PMID 19322201, 20370918]; CALM3 (IntAct/BioGRID) [PMID 19322201, 20370918].
ELAVL1 interacts with CALR (BioGRID) [PMID 19322201]; CAMK2N1 (BioGRID) [PMID 19322201]; CAMKMT (BioGRID) [PMID 19322201]; CAMSAP2 (BioGRID) [PMID 19322201]; CAND1 (IntAct/BioGRID) [PMID 21145461]; CANX (BioGRID) [PMID 19322201]; CAPZA1 (BioGRID) [PMID 19322201]; CAPZA2 (BioGRID) [PMID 19322201]; CARD8 (BioGRID) [PMID 19322201]; CARM1 (BioGRID/HPRD) [PMID 12237300, 19322201]; CASC3 (BioGRID) [PMID 19322201]; CASD1 (BioGRID) [PMID 19322201]; CASK (BioGRID) [PMID 19322201]; CASP2 (BioGRID) [PMID 19322201]; CASP3 (BioGRID) [PMID 19322201]; CAST (BioGRID) [PMID 19322201]; CAVIN1 (BioGRID) [PMID 19322201]; CBFB (BioGRID) [PMID 19322201]; CBR4 (BioGRID) [PMID 19322201]; CBX3 (BioGRID) [PMID 19322201]; CBX6 (BioGRID) [PMID 19322201]; CCAR1 (BioGRID) [PMID 29395067]; CCAR2 (BioGRID) [PMID 29395067]; CCDC117 (BioGRID) [PMID 19322201]; CCDC14 (BioGRID) [PMID 19322201].
ELAVL1 interacts with CCDC25 (BioGRID) [PMID 19322201]; CCDC28A (BioGRID) [PMID 19322201]; CCDC6 (BioGRID) [PMID 19322201]; CCDC8 (BioGRID) [PMID 24711643]; CCDC92 (BioGRID) [PMID 19322201]; CCL7 (BioGRID) [PMID 19322201]; CCN2 (BioGRID) [PMID 19322201]; CCND1 (BioGRID) [PMID 19322201]; CCNF (BioGRID) [PMID 36114006]; CCNI (BioGRID) [PMID 19322201]; CCNJ (BioGRID) [PMID 19322201]; CCNK (BioGRID) [PMID 19322201]; CCNT2 (BioGRID) [PMID 19322201]; CCNY (BioGRID) [PMID 19322201]; CCP110 (IntAct/BioGRID) [PMID 19322201, 35709258]; CD164 (BioGRID) [PMID 19322201]; CD27 (BioGRID) [PMID 19322201]; CD44 (BioGRID) [PMID 19322201]; CD47 (BioGRID) [PMID 19322201]; CD70 (BioGRID) [PMID 19322201]; CD79B (BioGRID) [PMID 19322201]; CD8B (BioGRID) [PMID 19322201]; CD9 (IntAct/BioGRID) [PMID 19322201, 20370918]; CDC23 (BioGRID) [PMID 19322201]; CDC37L1 (BioGRID) [PMID 19322201].
ELAVL1 interacts with CDC42 (BioGRID) [PMID 19322201, 31871319]; CDC42EP4 (BioGRID) [PMID 19322201]; CDC42SE1 (BioGRID) [PMID 19322201]; CDC42SE2 (BioGRID) [PMID 19322201]; CDC5L (IntAct/BioGRID) [PMID 20467437]; CDCA4 (BioGRID) [PMID 19322201]; CDCA7L (BioGRID) [PMID 19322201]; CDCA8 (BioGRID) [PMID 19322201]; CDH9 (BioGRID) [PMID 19322201]; CDK12 (BioGRID) [PMID 19322201]; CDK2AP1 (BioGRID) [PMID 19322201]; CDK5RAP3 (BioGRID) [PMID 28027003]; CDK6 (BioGRID) [PMID 19322201]; CDK7 (BioGRID) [PMID 36042349]; CDK9 (BioGRID) [PMID 19322201]; CDKAL1 (BioGRID) [PMID 19322201]; CDKN1B (BioGRID) [PMID 19322201]; CDKN2AIP (BioGRID) [PMID 29395067]; CDR2L (BioGRID) [PMID 19322201]; CDV3 (BioGRID) [PMID 19322201]; CEBPA (BioGRID) [PMID 19322201]; CEBPB (BioGRID) [PMID 19322201]; CEBPG (BioGRID) [PMID 19322201]; CELF1 (BioGRID) [PMID 19322201, 26344197, 29395067]; CELF2 (BioGRID) [PMID 17383427, 29395067].
ELAVL1 interacts with CEMIP2 (BioGRID) [PMID 19322201]; CENPH (BioGRID) [PMID 19322201]; CENPL (BioGRID) [PMID 19322201]; CEP135 (IntAct) [PMID 35709258]; CEP164 (BioGRID) [PMID 19322201]; CEP20 (BioGRID) [PMID 19322201]; CEP57 (BioGRID) [PMID 19322201]; CEP57L1 (BioGRID) [PMID 19322201]; CEP63 (IntAct) [PMID 35709258]; CEPT1 (BioGRID) [PMID 19322201]; CFAP45 (BioGRID) [PMID 19322201]; CFP (BioGRID) [PMID 19322201]; CFTR (IntAct) [PMID 31324722, 36012204]; CGAS (BioGRID) [PMID 19322201]; CGGBP1 (BioGRID) [PMID 19322201]; CHD1 (BioGRID) [PMID 19322201]; CHD3 (BioGRID) [PMID 28977666]; CHD4 (BioGRID) [PMID 19322201, 28977666]; CHEK2 (BioGRID) [PMID 17317627, 19322201]; CHIC2 (BioGRID) [PMID 19322201]; CHMP1B (BioGRID) [PMID 19322201]; CHMP4B (BioGRID) [PMID 31586073]; CHMP4C (BioGRID) [PMID 31586073]; CHP1 (BioGRID) [PMID 19322201]; CHPT1 (BioGRID) [PMID 19322201].
ELAVL1 interacts with CHRAC1 (BioGRID) [PMID 19322201]; CHRM2 (BioGRID) [PMID 19322201]; CHST3 (BioGRID) [PMID 19322201]; CHSY1 (BioGRID) [PMID 19322201]; CHTOP (BioGRID) [PMID 19322201]; CHUK (BioGRID) [PMID 23115237]; CIPC (BioGRID) [PMID 19322201]; CIRBP (BioGRID) [PMID 19322201]; CISD2 (BioGRID) [PMID 19322201]; CIT (BioGRID) [PMID 19322201, 31586073]; CITED2 (BioGRID) [PMID 19322201]; CKAP4 (BioGRID) [PMID 19322201]; CLASP1 (BioGRID) [PMID 19322201]; CLDN12 (BioGRID) [PMID 19322201]; CLEC14A (BioGRID) [PMID 23979707]; CLINT1 (BioGRID) [PMID 19322201]; CLN3 (BioGRID) [PMID 19322201]; CLUAP1 (BioGRID) [PMID 19322201]; CMPK1 (BioGRID) [PMID 19322201]; CMTM6 (BioGRID) [PMID 19322201]; CMTR1 (BioGRID) [PMID 30320910]; CNDP2 (BioGRID) [PMID 35831314]; CNEP1R1 (BioGRID) [PMID 19322201]; CNN2 (BioGRID) [PMID 19322201]; CNNM3 (BioGRID) [PMID 19322201].
ELAVL1 interacts with CNOT11 (BioGRID) [PMID 19322201]; CNOT4 (BioGRID) [PMID 19322201]; CNOT6 (BioGRID) [PMID 19322201]; CNOT7 (BioGRID) [PMID 19322201]; CNOT8 (BioGRID) [PMID 19322201]; CNOT9 (BioGRID) [PMID 19322201]; COIL (BioGRID) [PMID 34079125]; COL15A1 (BioGRID) [PMID 19322201]; COL1A1 (BioGRID) [PMID 19322201]; COL4A5 (BioGRID) [PMID 19322201]; COLGALT1 (BioGRID) [PMID 19322201]; COP1 (BioGRID) [PMID 19322201]; COPG2 (BioGRID) [PMID 19322201]; COPS5 (IntAct/BioGRID) [PMID 21145461]; COPS7B (BioGRID) [PMID 19322201]; COQ10B (BioGRID) [PMID 19322201]; CORO1C (BioGRID) [PMID 19322201]; COTL1 (BioGRID) [PMID 19322201]; COX15 (IntAct/BioGRID) [PMID 29128334]; COX7A2L (BioGRID) [PMID 19322201]; CPD (BioGRID) [PMID 19322201]; CPEB1 (IntAct/BioGRID) [PMID 35140242]; CPEB4 (BioGRID) [PMID 29395067]; CPM (BioGRID) [PMID 19322201]; CPNE3 (BioGRID) [PMID 19322201].
ELAVL1 interacts with CPNE8 (BioGRID) [PMID 19322201]; CPOX (BioGRID) [PMID 19322201]; CPS1 (BioGRID) [PMID 19322201]; CPSF1 (BioGRID) [PMID 33469008]; CPSF2 (BioGRID) [PMID 19322201, 29395067]; CPSF6 (BioGRID) [PMID 29395067, 35271311]; CPSF7 (BioGRID) [PMID 29395067]; CREB3L2 (BioGRID) [PMID 19322201]; CREBBP (BioGRID) [PMID 19322201]; CREBL2 (BioGRID) [PMID 19322201]; CREBZF (BioGRID) [PMID 19322201]; CRIPT (BioGRID) [PMID 19322201]; CRKL (BioGRID) [PMID 19322201]; CRLF3 (BioGRID) [PMID 19322201]; CRYL1 (BioGRID) [PMID 19322201]; CSDE1 (BioGRID) [PMID 19322201]; CSK (BioGRID) [PMID 19322201]; CSNK1A1 (BioGRID) [PMID 19322201]; CSNK1E (BioGRID) [PMID 19322201]; CSNK1G3 (BioGRID) [PMID 19322201]; CSNK2A1 (BioGRID) [PMID 19322201]; CSRNP1 (BioGRID) [PMID 19322201]; CSTF2 (BioGRID) [PMID 29395067]; CSTF3 (BioGRID) [PMID 29395067]; CTBP1 (BioGRID) [PMID 19322201].
ELAVL1 interacts with CTBS (BioGRID) [PMID 19322201]; CTDSPL (BioGRID) [PMID 19322201]; CTDSPL2 (BioGRID) [PMID 19322201]; CTH (BioGRID) [PMID 19322201]; CTIF (BioGRID) [PMID 19322201]; CTLA4 (BioGRID) [PMID 19322201]; CTNNB1 (BioGRID) [PMID 22544606, 27684187]; CTNNBIP1 (BioGRID) [PMID 19322201]; CTTN (IntAct/BioGRID) [PMID 19322201, 28877994]; CTU1 (DIP) [PMID 21209336]; CUL1 (IntAct/BioGRID) [PMID 21145461]; CUL2 (IntAct/BioGRID) [PMID 21145461]; CUL3 (IntAct/BioGRID) [PMID 21145461, 35563538, 35831314]; CUL4B (IntAct/BioGRID) [PMID 21145461]; CUL5 (IntAct/BioGRID) [PMID 21145461]; CUL7 (BioGRID) [PMID 24711643]; CXADR (BioGRID) [PMID 19322201]; CXCL16 (BioGRID) [PMID 19322201]; CYB5B (BioGRID) [PMID 19322201]; CYLD (BioGRID) [PMID 27591049, 31067453]; CYP26B1 (BioGRID) [PMID 19322201]; CYP51A1 (BioGRID) [PMID 19322201]; CYRIB (BioGRID) [PMID 19322201]; DAG1 (BioGRID) [PMID 19322201]; DAP3 (BioGRID) [PMID 29395067].
ELAVL1 interacts with DAZAP1 (BioGRID) [PMID 19322201, 29395067]; DAZAP2 (BioGRID) [PMID 19322201]; DCAF12 (BioGRID) [PMID 19322201]; DCAF4 (BioGRID) [PMID 37689310]; DCAKD (BioGRID) [PMID 19322201]; DCBLD2 (BioGRID) [PMID 19322201]; DCK (BioGRID) [PMID 19322201]; DCP1A (HPRD) [PMID 16364915]; DCP1B (HPRD) [PMID 16364915]; DCP2 (BioGRID/HPRD) [PMID 16364915, 19322201]; DCPS (BioGRID) [PMID 29478914]; DCTD (BioGRID) [PMID 19322201]; DCUN1D3 (BioGRID) [PMID 19322201]; DCUN1D4 (BioGRID) [PMID 19322201]; DDA1 (BioGRID) [PMID 19322201]; DDAH1 (BioGRID) [PMID 19322201]; DDR2 (BioGRID) [PMID 19322201]; DDRGK1 (BioGRID) [PMID 32807901]; DDX17 (BioGRID/HPRD) [PMID 15848144, 19322201, 29395067]; DDX18 (BioGRID) [PMID 19322201]; DDX21 (BioGRID) [PMID 35271311]; DDX23 (HPRD) [PMID 15848144]; DDX24 (BioGRID) [PMID 35864588]; DDX39B (BioGRID) [PMID 19322201]; DDX3X (IntAct/BioGRID) [PMID 18596238, 19322201].
ELAVL1 interacts with DDX46 (BioGRID) [PMID 19322201]; DDX5 (BioGRID/HPRD) [PMID 15848144, 29395067, 35271311]; DDX6 (BioGRID) [PMID 35271311, 35831314]; DEK (BioGRID) [PMID 19322201]; DENND1C (BioGRID) [PMID 19322201]; DENND5A (BioGRID) [PMID 19322201]; DENR (BioGRID) [PMID 19322201]; DEPDC1 (BioGRID) [PMID 19322201]; DESI2 (BioGRID) [PMID 19322201]; DHRS3 (BioGRID) [PMID 19322201]; DHX33 (BioGRID) [PMID 19322201]; DHX40 (BioGRID) [PMID 29395067]; DHX9 (BioGRID/HPRD) [PMID 15848144, 29395067, 35271311, 35831314]; DIABLO (BioGRID) [PMID 19322201]; DICER1-AS1 (BioGRID) [PMID 19322201]; DIO2 (BioGRID) [PMID 19322201]; DIP2B (BioGRID) [PMID 19322201]; DLD (IntAct/BioGRID) [PMID 29128334]; DLG3 (BioGRID) [PMID 19322201]; DLG4 (BioGRID) [PMID 19322201]; DMKN (BioGRID) [PMID 19322201]; DNAJA2 (BioGRID) [PMID 19322201]; DNAJB11 (BioGRID) [PMID 19322201]; DNAJB9 (BioGRID) [PMID 19322201]; DNAJC14 (BioGRID) [PMID 19322201].
ELAVL1 interacts with DNAJC15 (BioGRID) [PMID 19322201]; DOK4 (BioGRID) [PMID 19322201]; DOLPP1 (BioGRID) [PMID 19322201]; DOT1L (BioGRID) [PMID 35850772]; DPP8 (BioGRID) [PMID 19322201]; DPY19L4 (BioGRID) [PMID 19322201]; DPYSL2 (BioGRID) [PMID 19322201]; DR1 (BioGRID) [PMID 19322201]; DRAM2 (BioGRID) [PMID 19322201]; DSC2 (BioGRID) [PMID 19322201]; DTD2 (BioGRID) [PMID 19322201]; DTX2 (BioGRID) [PMID 35198878]; DTX3L (BioGRID) [PMID 19322201]; DUSP1 (IntAct/BioGRID) [PMID 31980649]; DUSP11 (BioGRID) [PMID 19322201]; DUSP15 (BioGRID) [PMID 19322201]; DUSP19 (BioGRID) [PMID 19322201]; DUSP28 (BioGRID) [PMID 19322201]; DUSP3 (BioGRID) [PMID 19322201]; DUSP5 (BioGRID) [PMID 19322201]; DUSP7 (BioGRID) [PMID 19322201]; DUT (BioGRID) [PMID 26344197]; DUX4 (IntAct/BioGRID) [PMID 26816005]; DUXAP10 (BioGRID) [PMID 33340249]; DVL2 (BioGRID) [PMID 19322201].
ELAVL1 interacts with DYNC1LI2 (BioGRID) [PMID 19322201]; DYRK1A (BioGRID) [PMID 19322201]; DZANK1 (BioGRID) [PMID 19322201]; E2F2 (BioGRID) [PMID 19322201]; E2F3 (BioGRID) [PMID 19322201]; EAF1 (BioGRID) [PMID 19322201]; EAPP (BioGRID) [PMID 19322201]; EBP (BioGRID) [PMID 19322201]; ECT2 (BioGRID) [PMID 31586073]; EDEM1 (BioGRID) [PMID 19322201]; EED (BioGRID) [PMID 24457600]; EEF1AKMT3 (BioGRID) [PMID 19322201]; EEF2K (BioGRID) [PMID 19322201]; EEIG2 (BioGRID) [PMID 19322201]; EFCAB14 (BioGRID) [PMID 19322201]; EFHD2 (BioGRID) [PMID 19322201]; EFR3A (BioGRID) [PMID 19322201]; EFTUD2 (HPRD) [PMID 15848144]; EHMT2 (DIP) [PMID 27339988]; EIF1AD (BioGRID) [PMID 19322201]; EIF1AX (BioGRID) [PMID 19322201]; EIF1B (BioGRID) [PMID 19322201]; EIF2AK2 (BioGRID) [PMID 19322201]; EIF2S1 (BioGRID) [PMID 19322201]; EIF2S3 (BioGRID) [PMID 19322201].
ELAVL1 interacts with EIF3M (BioGRID) [PMID 29931370]; EIF4B (BioGRID) [PMID 19322201]; EIF4E (BioGRID) [PMID 29931370]; EIF4E3 (BioGRID) [PMID 19322201]; EIF4EBP2 (BioGRID) [PMID 19322201]; EIF5A (BioGRID) [PMID 19322201]; ELAVL2 (BioGRID) [PMID 29395067]; ELF2 (BioGRID) [PMID 19322201]; ELK1 (BioGRID) [PMID 19322201]; ELK4 (BioGRID) [PMID 19322201]; ELOVL5 (BioGRID) [PMID 19322201]; EML2 (BioGRID) [PMID 19322201]; EML4 (BioGRID) [PMID 19322201]; ENAH (BioGRID) [PMID 19322201]; ENTR1 (BioGRID) [PMID 19322201]; EP300 (BioGRID) [PMID 33742100]; EPAS1 (BioGRID) [PMID 19322201]; EPB41L1 (BioGRID) [PMID 19322201]; EPB41L3 (BioGRID) [PMID 19322201]; EPB41L4B (BioGRID) [PMID 19322201]; EPHA2 (BioGRID) [PMID 19322201]; EPHB4 (BioGRID) [PMID 19322201]; EPS15 (BioGRID) [PMID 19322201]; ERBB2 (IntAct/BioGRID) [PMID 35384245]; ERG (BioGRID) [PMID 24591637].
ELAVL1 interacts with ERH (BioGRID) [PMID 19322201]; ERLIN2 (BioGRID) [PMID 19322201]; ERMP1 (BioGRID) [PMID 19322201]; ERP44 (BioGRID) [PMID 19322201]; ERRFI1 (BioGRID) [PMID 19322201]; ESR1 (BioGRID) [PMID 33731348]; ESRP2 (BioGRID) [PMID 29395067]; ETS1 (BioGRID) [PMID 19322201]; ETV5 (BioGRID) [PMID 19322201]; ETV6 (BioGRID) [PMID 19322201]; EVI5 (BioGRID) [PMID 19322201]; EWSR1 (BioGRID) [PMID 19322201, 29395067]; EXOC8 (BioGRID) [PMID 19322201]; EXOSC6 (BioGRID) [PMID 19322201]; EXPH5 (BioGRID) [PMID 19322201]; EZH2 (BioGRID) [PMID 24457600, 36517590]; EZR (BioGRID) [PMID 19322201]; F11R (BioGRID) [PMID 19322201]; F3 (BioGRID) [PMID 19322201]; FAAP20 (BioGRID) [PMID 19322201]; FAF2 (BioGRID) [PMID 19322201, 23618873]; FAM107B (BioGRID) [PMID 19322201]; FAM110B (BioGRID) [PMID 19322201]; FAM114A2 (BioGRID) [PMID 19322201]; FAM117B (BioGRID) [PMID 19322201].
ELAVL1 interacts with FAM120A (BioGRID) [PMID 29395067]; FAM120AOS (BioGRID) [PMID 19322201]; FAM131A (BioGRID) [PMID 19322201]; FAM13B (BioGRID) [PMID 19322201]; FAM193B (BioGRID) [PMID 19322201]; FAM199X (BioGRID) [PMID 19322201]; FAM20B (BioGRID) [PMID 19322201]; FAM217B (BioGRID) [PMID 19322201]; FAM219B (BioGRID) [PMID 19322201]; FAM241A (BioGRID) [PMID 19322201]; FAM72D (BioGRID) [PMID 19322201]; FAM76A (BioGRID) [PMID 19322201]; FAM76B (BioGRID) [PMID 19322201]; FAM83F (BioGRID) [PMID 19322201]; FAM83H (BioGRID) [PMID 19322201]; FANCD2 (BioGRID) [PMID 19322201, 31180492]; FANCE (BioGRID) [PMID 19322201]; FARP1 (BioGRID) [PMID 19322201]; FBL (HPRD) [PMID 15848144]; FBXO11 (BioGRID) [PMID 19322201]; FBXO21 (BioGRID) [PMID 19322201]; FBXO27 (BioGRID) [PMID 19322201]; FBXO30 (BioGRID) [PMID 19322201]; FBXO4 (BioGRID) [PMID 19322201]; FBXO8 (BioGRID) [PMID 19322201].
ELAVL1 interacts with FBXW11 (BioGRID) [PMID 25515538]; FCHSD2 (BioGRID) [PMID 19322201]; FECH (BioGRID) [PMID 19322201]; FEM1A (BioGRID) [PMID 19322201]; FEM1C (BioGRID) [PMID 19322201]; FGD1 (BioGRID) [PMID 19322201]; FGF21 (BioGRID) [PMID 19322201]; FGFR1OP2 (BioGRID) [PMID 19322201]; FHIP2A (BioGRID) [PMID 19322201]; FKBP14 (BioGRID) [PMID 19322201]; FKBP1A (BioGRID) [PMID 19322201]; FKBP9 (BioGRID) [PMID 19322201]; FLYWCH1 (BioGRID) [PMID 19322201]; FLYWCH2 (BioGRID) [PMID 19322201]; FN1 (IntAct/BioGRID) [PMID 19738201]; FNBP1 (BioGRID) [PMID 19322201]; FNDC3A (BioGRID) [PMID 19322201]; FNDC3B (BioGRID) [PMID 19322201]; FOXA1 (BioGRID) [PMID 19322201, 30572598]; FOXC1 (BioGRID) [PMID 19322201, 34551306]; FOXJ2 (BioGRID) [PMID 19322201]; FOXJ3 (BioGRID) [PMID 19322201]; FOXL2 (BioGRID) [PMID 19322201]; FOXN2 (BioGRID) [PMID 19322201]; FOXN3 (BioGRID) [PMID 19322201].
ELAVL1 interacts with FOXO3 (BioGRID) [PMID 19322201]; FOXP1 (BioGRID) [PMID 19322201]; FRMD8 (BioGRID) [PMID 19322201]; FRS3 (BioGRID) [PMID 19322201]; FUBP1 (BioGRID) [PMID 19322201, 29395067, 31553912]; FUBP3 (BioGRID) [PMID 29395067]; FURIN (BioGRID) [PMID 19322201]; FUS (IntAct/BioGRID) [PMID 27460707, 29395067, 29884807, 35271311]; FXR1 (BioGRID) [PMID 19322201]; FZD6 (BioGRID) [PMID 19322201]; FZR1 (BioGRID) [PMID 33306668]; G3BP1 (BioGRID) [PMID 19322201, 26777405]; G3BP2 (BioGRID) [PMID 19322201]; GABARAP (IntAct) [PMID 20562859]; GABARAPL1 (IntAct) [PMID 20562859]; GABARAPL2 (IntAct/BioGRID) [PMID 19322201, 20562859]; GAL (BioGRID) [PMID 19322201]; GALNT1 (BioGRID) [PMID 19322201]; GALNT4 (BioGRID) [PMID 19322201]; GAPVD1 (BioGRID) [PMID 19322201]; GART (BioGRID) [PMID 19322201]; GAS1 (BioGRID) [PMID 19322201]; GAS2L3 (BioGRID) [PMID 19322201]; GATA2 (BioGRID) [PMID 19322201]; GATAD2A (BioGRID) [PMID 19322201].
ELAVL1 interacts with GBE1 (BioGRID) [PMID 19322201]; GCA (BioGRID) [PMID 19322201]; GCLC (BioGRID) [PMID 19322201]; GDI2 (BioGRID) [PMID 19322201]; GDPGP1 (BioGRID) [PMID 19322201]; GEMIN2 (BioGRID) [PMID 19322201]; GEMIN6 (BioGRID) [PMID 19322201]; GFOD1 (BioGRID) [PMID 19322201]; GFPT1 (BioGRID) [PMID 19322201]; GID8 (BioGRID) [PMID 19322201]; GIGYF1 (BioGRID) [PMID 19322201]; GIGYF2 (BioGRID) [PMID 20696395]; GIT1 (BioGRID) [PMID 19322201]; GJB3 (IntAct/BioGRID) [PMID 21988832]; GK5 (BioGRID) [PMID 19322201]; GLCE (BioGRID) [PMID 19322201]; GLE1 (BioGRID) [PMID 19322201]; GLIPR2 (BioGRID) [PMID 19322201]; GLOD4 (BioGRID) [PMID 19322201]; GLTP (BioGRID) [PMID 19322201]; GLUD1 (BioGRID) [PMID 19322201]; GLYR1 (BioGRID) [PMID 19322201]; GM2A (BioGRID) [PMID 19322201]; GMCL1 (BioGRID) [PMID 19322201]; GMFB (BioGRID) [PMID 19322201].
ELAVL1 interacts with GNA11 (BioGRID) [PMID 19322201]; GNA13 (BioGRID) [PMID 19322201]; GNAI3 (BioGRID) [PMID 19322201]; GNAZ (BioGRID) [PMID 19322201]; GNB1 (BioGRID) [PMID 19322201]; GNB5 (BioGRID) [PMID 19322201]; GNE (BioGRID) [PMID 19322201]; GNL3L (BioGRID) [PMID 19322201]; GOLGA3 (BioGRID) [PMID 19322201]; GOLIM4 (BioGRID) [PMID 19322201]; GOLM2 (BioGRID) [PMID 19322201]; GOLPH3 (BioGRID) [PMID 19322201]; GOLPH3L (BioGRID) [PMID 19322201]; GOLT1B (BioGRID) [PMID 19322201]; GPAT3 (BioGRID) [PMID 19322201]; GPBP1L1 (BioGRID) [PMID 19322201]; GPD1L (BioGRID) [PMID 19322201]; GPM6B (BioGRID) [PMID 19322201]; GPR180 (BioGRID) [PMID 19322201]; GPR3 (BioGRID) [PMID 19322201]; GRAMD2B (BioGRID) [PMID 19322201]; GRB10 (BioGRID) [PMID 19322201]; GRB2 (BioGRID) [PMID 19322201]; GRPEL2 (BioGRID) [PMID 19322201]; GRSF1 (BioGRID) [PMID 32877691].
ELAVL1 interacts with GSE1 (BioGRID) [PMID 19322201]; GSK3B (BioGRID) [PMID 19322201]; GSPT1 (BioGRID) [PMID 19322201, 35271311]; GSR (BioGRID) [PMID 19322201]; GTF2E1 (BioGRID) [PMID 19322201]; GTF3C1 (BioGRID) [PMID 19322201]; GUCD1 (BioGRID) [PMID 19322201]; H1-10 (HPRD) [PMID 15848144]; H1-2 (HPRD) [PMID 15848144]; H2AX (IntAct/BioGRID) [PMID 20000738]; H2AZ2 (BioGRID) [PMID 19322201]; H4C1 (BioGRID) [PMID 30804502]; H4C11 (BioGRID) [PMID 30804502]; H4C12 (BioGRID) [PMID 30804502]; H4C13 (BioGRID) [PMID 30804502]; H4C14 (BioGRID) [PMID 30804502]; H4C15 (BioGRID) [PMID 30804502]; H4C16 (BioGRID) [PMID 30804502]; H4C2 (BioGRID) [PMID 30804502]; H4C3 (BioGRID) [PMID 30804502]; H4C4 (BioGRID) [PMID 30804502]; H4C5 (BioGRID) [PMID 30804502]; H4C6 (BioGRID) [PMID 30804502]; H4C8 (BioGRID) [PMID 30804502]; H4C9 (BioGRID) [PMID 30804502].
ELAVL1 interacts with HACD2 (BioGRID) [PMID 19322201]; HAPSTR1 (BioGRID) [PMID 19322201]; HAUS6 (BioGRID) [PMID 19322201]; HCCS (BioGRID) [PMID 19322201]; HCFC1 (BioGRID) [PMID 19322201]; HCN3 (BioGRID) [PMID 19322201]; HCST (BioGRID) [PMID 19322201]; HDAC2 (BioGRID) [PMID 19322201]; HDAC4 (BioGRID) [PMID 19322201, 31040226]; HDAC6 (BioGRID) [PMID 18644987, 30009671]; HEATR3 (BioGRID) [PMID 19322201]; HEATR5B (BioGRID) [PMID 19322201]; HECA (BioGRID) [PMID 19322201]; HECTD2 (BioGRID) [PMID 19322201]; HECW2 (BioGRID) [PMID 24163370]; HELZ (BioGRID) [PMID 19322201]; HERPUD2 (BioGRID) [PMID 19322201]; HES1 (BioGRID) [PMID 19322201]; HEY1 (BioGRID) [PMID 19322201]; HIBADH (BioGRID) [PMID 19322201]; HIF1A (BioGRID) [PMID 17967866, 27320910]; HIF1AN (BioGRID) [PMID 19322201]; HIRA (BioGRID) [PMID 19322201]; HK2 (BioGRID) [PMID 19322201]; HLTF (BioGRID) [PMID 19322201].